16455817-Figure1C
Homo sapiens, Harmonizome dataset GeneSigDB Published Gene Signatures

Study: PMID:16455817
Link: http://genesigdb.org/genesigdb/signaturedetail.jsp?signatureId=16455817-Figure1C
Set type: PubMedID
Association: gene-PubMedID associations by PubMedID of publication reporting gene signature
Measurement: association by data aggregation

Genes (7):
- BTC (betacellulin)
- CD44 (CD44 molecule (IN blood group))
- DUSP6 (dual specificity phosphatase 6)
- EGR3 (early growth response 3)
- PRKAR1B (protein kinase cAMP-dependent type I regulatory subunit beta)
- RUNX2 (RUNX family transcription factor 2)
- SFRP4 (secreted frizzled related protein 4)
